BH4-deficient hyperphenylalaninemia B
Caenorhabditis elegans, Alliance of Genome Resources disease annotations

A tetrahydrobiopterin (BH4)-deficient hyperphenylalaninemia that is characterized by hyperphenylalaninemia, depletion of the neurotransmitters dopamine and serotonin, and progressive cognitive and motor deficits that has material basis in homozygous or compound heterozygous mutation in the GCH1 gene on chromosome 14q22.2.

Identifier: DOID:0112225
Synonyms: GTP cyclohydrolase 1 deficiency; GTP Cyclohydrolase I Deficiency; GTP CYCLOHYDROLASE I DEFICIENCY WITH HYPERPHENYLALANINEMIA; HPABH4B; tetrahydrobiopterin-deficient hyperphenylalaninemia B; tetrahydrobiopterin-deficient hyperphenylalaninemia due to GTP cyclohydrolase I deficiency
Parent terms: is a autosomal recessive disease; is a tetrahydrobiopterin (BH4)-deficient hyperphenylalaninemia; is a phenylketonuria
Evidence codes: IEA electronic annotation

Associated genes (1):
- cat-4 (GTP cyclohydrolase 1): implicated via orthology, IEA based on GCH1 (Hsa), Gch1 (Mmu)
